Organism: Mus musculus
Source: miEAA, miRPathDB GO Biological process mature

microRNAs (13):
- mmu-miR-135a-5p
- mmu-miR-135b-5p
- mmu-miR-23a-3p
- mmu-miR-23b-3p
- mmu-miR-34c-5p
- mmu-miR-449a-5p
- mmu-miR-449b
- mmu-miR-449c-5p
- mmu-miR-466n-3p
- mmu-miR-511-5p
- mmu-miR-532-5p
- mmu-miR-582-5p
- mmu-miR-669m-3p

microRNA set: myeloid leukocyte differentiation
